# GOCC_OUTER_MITOCHONDRIAL_MEMBRANE_PROTEIN_COMPLEX

Organism: Mus musculus
Source: MSigDB 2026.2.Mm, GO cellular component

outer mitochondrial membrane protein complex

Members (16):
Dnajc11, Mfn1, Mtx1, Mtx2, Mtx3, Mul1, Samm50, Tomm20, Tomm20l, Tomm22, Tomm40, Tomm40l, Tomm5, Tomm6, Tomm7, Trabd

Exact source: GO:0098799
